Guide to Pharmacology Chemical Ligands of Receptors
Organism: Homo sapiens
Source: Harmonizome
Chemical ligand-receptor interactions curated by experts

## SKF-75670
Genes: DRD1

## A-71378
Genes: CCKBR

## [3H]S-15535
Genes: HTR1A

## [3H]2 2 2-TEMPS
Genes: GRM2

## [125I][Tyr8]bradykinin
Genes: BDKRB2

## [125I]buserelin
Genes: GNRHR

## (3R 5R)-7-[4-(4-fluorophenyl)-1-phenyl-2-(propan-2-yl)-1H-pyrrol-3-yl]-3 5-dihydroxyheptanoate
Genes: HMGCR

## ramiprilat
A dipeptide that is the active metabolite of ramipril. An angiotensin-converting enzyme (ACE) inhibitor, used to treat high blood pressure and congestive heart failure. (Chemical Entities of Biological Interest Ontology, CHEBI_77363)
Genes: ACE

## [125I]sauvagine (frog)
Genes: CRHR1, CRHR2

## [125I]BIM23027
Genes: SSTR2

## [125I]CCL5 (human)
Genes: CCR1, CCR3, CCR5

## (3R 5S 6E)-7-[1-(4-fluorophenyl)-2-phenyl-4-(propan-2-yl)-1H-imidazol-5-yl]-3 5-dihydroxyhept-6-enoate
Genes: HMGCR

## [Pro34]PYY (human)
Genes: NPY1R, NPY2R, NPY4R

## [125I]CGP 71872
Genes: GABBR1

## [3H]N-methyl scopolamine
Genes: CHRM1, CHRM2, CHRM3, CHRM4, CHRM5

## (+)-DOI
Genes: HTR2A, HTR2B, HTR2C

## [3H]L689560
Genes: GRIN1, GRIN2A, GRIN2B, GRIN2C, GRIN2D

## 15(S)-15-methyl-PGD2
Genes: PTGDR2

## [Tyr34]PTH-(1-34)-NH2 (human)
Genes: PTH1R

## [125I]BE-2254
Genes: ADRA1A, ADRA1B, ADRA1D

## [Ala1 12 Aib3 Gln10 hArg11 Trp14 Arg19]PTH-(1-21)-NH2 (human)
Genes: PTH1R

## [18F]FITM
Genes: GRM1

## [125I]apelin-13
Genes: APLNR

## (4R)-6-{2-[2-ethyl-4-(4-fluorophenyl)-6-phenylpyridin-3-yl]ethyl}-4-hydroxyoxan-2-one
Genes: HMGCR

## [3H](-)devapamil
Genes: CACNA1C

## [125I]CGP 23996
Genes: SSTR1, SSTR2, SSTR3, SSTR4, SSTR5

## [125I]kisspeptin-10 (human)
Genes: KISS1R

## d[Val4 DArg8]VP
Genes: AVPR2

## [3H]resiniferatoxin
Genes: TRPV1

## fMet-Met-Trp-Leu-Leu
Genes: FPR1

